tRNA (cytidine(34)-2'-O-ribose)-methyltransferase activity
Mus musculus, Gene Ontology annotations

Catalysis of the reaction: cytidine(34) in tRNA + S-adenosyl-L-methionine = 2'-O-methylcytidine(34) in tRNA + H+ + S-adenosyl-L-homocysteine.

Identifier: GO:0141098
Synonyms: tRNA (cytidine 34-2'-O)-methyltransferase activity; tRNA (cytidine(34)-2'-O)-methyltransferase activity
Parent terms: is a tRNA (cytidine) methyltransferase activity
Aspect: molecular function
Evidence codes: IBA biological aspect of ancestor

Genes annotated directly (1):
- Ftsj1 (FtsJ RNA 2'-O-methyltransferase 1): enables, IBA
